PMC5895374-medi-97-e9832-s001.xlsx-intersection DEGs-up
Homo sapiens, Enrichr library Rummagene signatures

Study: PMC5895374
Set type: gene sets mined from supplementary tables of open-access papers
Resource: https://rummagene.com/

Labelled up (107):
- AGTRAP (angiotensin II receptor associated protein)
- ALOX15B (arachidonate 15-lipoxygenase type B)
- ANLN (anillin, actin binding protein)
- APOL6 (apolipoprotein L6)
- ARHGDIB (Rho GDP dissociation inhibitor beta)
- ARL11 (ARF like GTPase 11)
- ASAH1 (N-acylsphingosine amidohydrolase 1)
- ATP6V0B (ATPase H+ transporting V0 subunit b)
- ATP6V0D2 (ATPase H+ transporting V0 subunit d2)
- ATP6V1H (ATPase H+ transporting V1 subunit H)
- B3GNT7 (UDP-GlcNAc:betaGal beta-1,3-N-acetylglucosaminyltransferase 7)
- BCL2L11 (BCL2 like 11)
- C2 (complement C2)
- CCL5 (C-C motif chemokine ligand 5)
- CD200R1 (CD200 receptor 1)
- CD200R1L (CD200 receptor 1 like)
- CD300LF (CD300 molecule like family member f)
- CD74 (CD74 molecule)
- CD79A (CD79a molecule)
- CD80 (CD80 molecule)
- CDKN3 (cyclin dependent kinase inhibitor 3)
- CELF2 (CUGBP Elav-like family member 2)
- CFI (complement factor I)
- CLEC7A (C-type lectin domain containing 7A)
- CLN6 (CLN6 transmembrane ER protein)
- CMTM6 (CKLF like MARVEL transmembrane domain containing 6)
- CMTM7 (CKLF like MARVEL transmembrane domain containing 7)
- COL1A1 (collagen type I alpha 1 chain)
- COTL1 (coactosin like F-actin binding protein 1)
- CTDNEP1 (CTD nuclear envelope phosphatase 1)
- DNAJC5B (DnaJ heat shock protein family (Hsp40) member C5 beta)
- DNASE1L3 (deoxyribonuclease 1L3)
- DOCK4 (dedicator of cytokinesis 4)
- DYNLT5 (dynein light chain Tctex-type family member 5)
- FCER1G (Fc epsilon receptor Ig)
- FCRL2 (Fc receptor like 2)
- FGD6 (FYVE, RhoGEF and PH domain containing 6)
- FGF7 (fibroblast growth factor 7)
- FXYD2 (FXYD domain containing ion transport regulator 2)
- GAPT (GRB2 binding adaptor protein, transmembrane)
- GEN1 (GEN1 structure-specific endonuclease)
- GGA1 (golgi associated, gamma adaptin ear containing, ARF binding protein 1)
- GIMAP1 (GTPase, IMAP family member 1)
- GPRIN3 (GPRIN family member 3)
- HAVCR2 (hepatitis A virus cellular receptor 2)
- HSH2D (hematopoietic SH2 domain containing)
- HTRA4 (HtrA serine peptidase 4)
- IDH1 (isocitrate dehydrogenase (NADP(+)) 1)
- IL12RB1 (interleukin 12 receptor subunit beta 1)
- INPP5D (inositol polyphosphate-5-phosphatase D)
- ITGAL (integrin subunit alpha L)
- ITGB2 (integrin subunit beta 2)
- KLHL6 (kelch like family member 6)
- LGALS3 (galectin 3)
- LRRC25 (leucine rich repeat containing 25)
- LRRK1 (leucine rich repeat kinase 1)
- MARCKSL1 (MARCKS like 1)
- MCTP1 (multiple C2 and transmembrane domain containing 1)
- MED25 (mediator complex subunit 25)
- MLEC (malectin)
- MMP14 (matrix metallopeptidase 14)
- MRTFB (myocardin related transcription factor B)
- MS4A4A (membrane spanning 4-domains A4A)
- MS4A4E (membrane spanning 4-domains A4E)
- NAGA (alpha-N-acetylgalactosaminidase)
- NLRC4 (NLR family CARD domain containing 4)
- NR5A2 (nuclear receptor subfamily 5 group A member 2)
- NRP1 (neuropilin 1)
- NRP2 (neuropilin 2)
- OAZ1 (ornithine decarboxylase antizyme 1)
- OSCAR (osteoclast associated Ig-like receptor)
- PAX8 (paired box 8)
- PECAM1 (platelet and endothelial cell adhesion molecule 1)
- PIK3AP1 (phosphoinositide-3-kinase adaptor protein 1)
- PIK3R6 (phosphoinositide-3-kinase regulatory subunit 6)
- POSTN (periostin)
- PRR5L (proline rich 5 like)
- RAB42 (RAB42, member RAS oncogene family)
- RNF157 (ring finger protein 157)
- SAMSN1 (SAM domain, SH3 domain and nuclear localization signals 1)
- SCARB1 (scavenger receptor class B member 1)
- SCIN (scinderin)
- SH2D3C (SH2 domain containing 3C)
- SH3KBP1 (SH3 domain containing kinase binding protein 1)
- SIGLEC10 (sialic acid binding Ig like lectin 10)
- SIGLEC11 (sialic acid binding Ig like lectin 11)
- SIGLEC16 (sialic acid binding Ig like lectin 16 (gene/pseudogene))
- SLAMF6 (SLAM family member 6)
- SOD2 (superoxide dismutase 2)
- SPOCD1 (SPOC domain containing 1)
- SPP1 (secreted phosphoprotein 1)
- SSR2 (signal sequence receptor subunit 2)
- STEAP3 (STEAP3 metalloreductase)
- TAF10 (TATA-box binding protein associated factor 10)
- TIMD4 (T cell immunoglobulin and mucin domain containing 4)
- TMEM106A (transmembrane protein 106A)
- TMEM37 (transmembrane protein 37)
- TRAPPC10 (trafficking protein particle complex subunit 10)
- TUBGCP3 (tubulin gamma complex component 3)
- TYMS (thymidylate synthetase)
- VMP1 (vacuole membrane protein 1)
- VNN1 (vanin 1)
- WARS1 (tryptophanyl-tRNA synthetase 1)
- YIF1B (Yip1 interacting factor homolog B, membrane trafficking protein)
- ZC3H12D (zinc finger CCCH-type containing 12D)
- ZDHHC18 (zDHHC palmitoyltransferase 18)
- ZNF831 (zinc finger protein 831)
